Compound: pravastatin
Species: Homo sapiens
Database: Probes & Drugs

Targets (7):
- SLCO1B3 (solute carrier organic anion transporter family member 1B3): cellular pActivity 4.22
- ALOX15 (arachidonate 15-lipoxygenase): biochemical pActivity 4.5
- HDAC2 (histone deacetylase 2): inhibitor
- SLC22A6 (solute carrier family 22 member 6): cellular pActivity 4.28
- SLC22A8 (solute carrier family 22 member 8): cellular pActivity 4.86
- HMGCR (3-hydroxy-3-methylglutaryl-CoA reductase): competitive inhibitor, inhibitor; biochemical pActivity 6.99; cellular pActivity 5.86; drug target
- SLCO1B1 (solute carrier organic anion transporter family member 1B1): binding agent; cellular pActivity 5.46
